Organism: Homo sapiens
Source: miEAA, miRWalk GO mature

microRNAs (13):
hsa-let-7b-5p hsa-miR-34a-5p hsa-miR-186-5p hsa-miR-92a-3p hsa-miR-26a-5p hsa-miR-146a-5p hsa-miR-1-3p hsa-miR-615-3p hsa-miR-375-3p hsa-miR-124-3p hsa-miR-25-3p hsa-miR-145-5p hsa-miR-155-5p

microRNA set: GO0071360 cellular response to exogenous dsrna
